Organism: Homo sapiens
Source: Probes & Drugs

Targets (242):
- STK24: biochemical pActivity 7.0
- MAP4K4: biochemical pActivity 6.58
- NEK7: biochemical pActivity 5.5
- PIM3: biochemical pActivity 5.62
- DAPK2 (death associated protein kinase 2): biochemical pActivity 6.4
- MAP2K6: biochemical pActivity 5.26
- CSNK1G2: biochemical pActivity 6.1
- CLK1: biochemical pActivity 6.44
- PRKCQ: biochemical pActivity 5.14
- FGFR1: biochemical pActivity 5.72
- STK38: biochemical pActivity 6.16
- DCLK1: biochemical pActivity 6.26
- CSNK1A1 (casein kinase 1 alpha 1): biochemical pActivity 6.4
- CSNK1D: biochemical pActivity 6.58
- ROCK1: biochemical pActivity 5.92
- PDGFRA: biochemical pActivity 8.96
- FGFR2 (fibroblast growth factor receptor 2): biochemical pActivity 6.1
- ITK: biochemical pActivity 6.72
- NTRK1: biochemical pActivity 6.32
- MAP3K19: biochemical pActivity 7.92
- SIK2: biochemical pActivity 6.12
- FRK: biochemical pActivity 5.75
- NUAK2: biochemical pActivity 6.4
- SGK3 (serum/glucocorticoid regulated kinase family member 3): biochemical pActivity 6.6
- CSNK1A1L (casein kinase 1 alpha 1 like): biochemical pActivity 5.82
- PIP5K1A: biochemical pActivity 6.89
- MARK4 (microtubule affinity regulating kinase 4): biochemical pActivity 5.7
- STK38L: biochemical pActivity 5.7
- CAMK1G: biochemical pActivity 6.03
- DCLK2: biochemical pActivity 5.43
- RET (ret proto-oncogene): biochemical pActivity 7.62
- STK39: biochemical pActivity 6.37
- HCK: biochemical pActivity 5.66
- DSTYK: biochemical pActivity 6.03
- OXSR1: biochemical pActivity 5.8
- DAPK3: biochemical pActivity 6.77
- MAP2K2: biochemical pActivity 6.92
- CAMK4 (calcium/calmodulin dependent protein kinase IV): biochemical pActivity 5.57
- AURKC: biochemical pActivity 6.09
- MKNK1: biochemical pActivity 5.29
- DAPK1: biochemical pActivity 6.57
- MAP3K13: biochemical pActivity 6.27
- DYRK2: biochemical pActivity 5.89
- HIPK4: biochemical pActivity 6.01
- MYO3A: biochemical pActivity 5.85
- PRKD1: biochemical pActivity 5.62
- ULK1: biochemical pActivity 7.09
- HUNK (hormonally up-regulated Neu-associated kinase): biochemical pActivity 8.43
- MAPKAPK5: biochemical pActivity 5.55
- CSNK2A2: biochemical pActivity 6.68
- MYLK3: biochemical pActivity 7.54
- CSNK2A1: biochemical pActivity 6.36
- CHEK1: biochemical pActivity 5.92
- RPS6KA5: biochemical pActivity 6.32
- STK16: biochemical pActivity 6.14
- PRKD3 (protein kinase D3): biochemical pActivity 5.57
- MAPK10: biochemical pActivity 5.44
- IRAK4: biochemical pActivity 6.3
- DLK1: biochemical pActivity 6.25
- ULK3: biochemical pActivity 6.87
- TTK: biochemical pActivity 6.75
- LCK: biochemical pActivity 5.64
- SIK1: biochemical pActivity 5.57
- MKNK2: biochemical pActivity 5.26
- SBK1: biochemical pActivity 6.21
- CLK4: biochemical pActivity 6.6
- LATS2: biochemical pActivity 6.37
- SRPK2: biochemical pActivity 6.7
- INSR: biochemical pActivity 5.92
- NEK2: biochemical pActivity 5.96
- PDGFRB: biochemical pActivity 9.54
- BRSK2 (BR serine/threonine kinase 2): biochemical pActivity 5.39
- MINK1: biochemical pActivity 7.16
- STK26: biochemical pActivity 6.48
- RIOK3: biochemical pActivity 5.01
- PRKD2: biochemical pActivity 5.43
- CAMK2G: biochemical pActivity 5.96
- PAK3: biochemical pActivity 6.72
- BLK: biochemical pActivity 6.12
- FGR: biochemical pActivity 6.41
- RPS6KA3 (ribosomal protein S6 kinase A3): biochemical pActivity 5.68
- MAP2K1: biochemical pActivity 7.11
- CDK18 (cyclin dependent kinase 18): biochemical pActivity 5.5
- MAP4K5: biochemical pActivity 6.52
- FLT3 (fms related receptor tyrosine kinase 3): biochemical pActivity 8.27
- IRAK3: biochemical pActivity 5.72
- BMPR1B: biochemical pActivity 5.43
- CIT: biochemical pActivity 7.03
- MERTK: biochemical pActivity 7.18
- SRMS: biochemical pActivity 7.21
- JAK1: biochemical pActivity 6.92
- CAMK1D: biochemical pActivity 6.01
- CSNK1G3: biochemical pActivity 6.24
- IRAK1: biochemical pActivity 7.58
- EPHA7 (EPH receptor A7): biochemical pActivity 5.82
- STK10: biochemical pActivity 6.64
- EPHA6: biochemical pActivity 5.7
- MARK1: biochemical pActivity 5.82
- PRP4K: biochemical pActivity 5.89
- CAMK2B: biochemical pActivity 5.64
- TAOK1: biochemical pActivity 5.92
- LATS1: biochemical pActivity 6.07
- GAK: biochemical pActivity 7.36
- PKN2: biochemical pActivity 5.42
- TYRO3: biochemical pActivity 5.62
- MET: biochemical pActivity 5.5
- STK25 (serine/threonine kinase 25): biochemical pActivity 6.44
- LYN: biochemical pActivity 6.09
- EGFR: biochemical pActivity 5.05
- RPS6KB1: biochemical pActivity 6.61
- EPHB1: biochemical pActivity 5.37
- RPS6KA2 (ribosomal protein S6 kinase A2): biochemical pActivity 5.8
- PKNB: biochemical pActivity 6.5
- MELK: biochemical pActivity 6.47
- YES1: biochemical pActivity 6.58
- LRRK2: biochemical pActivity 7.15
- GRK1: biochemical pActivity 5.96
- BMP2K: biochemical pActivity 7.57
- KIT: biochemical pActivity 9.17
- STK33: biochemical pActivity 6.89
- CAMK2D: biochemical pActivity 6.12
- MAP3K12: biochemical pActivity 6.25
- FYN: biochemical pActivity 5.58
- CILK1: biochemical pActivity 5.92
- JAK3: biochemical pActivity 6.24
- MAP2K4: biochemical pActivity 5.85
- MAP3K7: biochemical pActivity 7.0
- STK11: biochemical pActivity 6.44
- CHUK: biochemical pActivity 6.17
- PAK4: biochemical pActivity 5.92
- CDK7: biochemical pActivity 6.03
- RIOK1: biochemical pActivity 6.23
- PTK2B: biochemical pActivity 6.22
- DYRK1B: biochemical pActivity 5.58
- JAK2: biochemical pActivity 5.8
- MAP3K9: biochemical pActivity 5.58
- AAK1: biochemical pActivity 7.18
- CHEK2: biochemical pActivity 7.4
- GRK7 (G protein-coupled receptor kinase 7): biochemical pActivity 6.33
- ANKK1: biochemical pActivity 6.8
- FER: biochemical pActivity 7.47
- MUSK: biochemical pActivity 7.0
- TYK2: biochemical pActivity 5.29
- SRC: biochemical pActivity 5.31
- FGFR3: biochemical pActivity 6.34
- ROCK2 (Rho associated coiled-coil containing protein kinase 2): biochemical pActivity 6.18
- CAMKK1: biochemical pActivity 6.07
- KDR: biochemical pActivity 8.64
- BRSK1: biochemical pActivity 5.3
- STK3: biochemical pActivity 7.19
- TNK2: biochemical pActivity 5.31
- HIPK2 (homeodomain interacting protein kinase 2): biochemical pActivity 7.04
- CSNK1E: biochemical pActivity 6.47
- CAMKK2: biochemical pActivity 5.6
- SRPK3: biochemical pActivity 6.92
- FLT1 (fms related receptor tyrosine kinase 1): biochemical pActivity 8.33
- PAK5: biochemical pActivity 5.89
- MAP2K5: biochemical pActivity 7.12
- FGFR4: biochemical pActivity 5.19
- DCLK3: biochemical pActivity 6.62
- PHKG2: biochemical pActivity 7.0
- TIE1: biochemical pActivity 5.24
- IKBKB: biochemical pActivity 5.28
- ALK: biochemical pActivity 6.31
- CSNK1G1: biochemical pActivity 6.0
- CAMK1: biochemical pActivity 5.48
- CDKL2: biochemical pActivity 5.41
- MAP3K11: biochemical pActivity 5.77
- MAP4K1: biochemical pActivity 7.82
- TBK1: biochemical pActivity 6.34
- CDK4: biochemical pActivity 5.23
- MAST1: biochemical pActivity 6.52
- CLK2: biochemical pActivity 6.82
- BTK: biochemical pActivity 5.4
- STK17B: biochemical pActivity 6.5
- DYRK1A: biochemical pActivity 6.58
- MAPK9: biochemical pActivity 5.48
- NUAK1: biochemical pActivity 6.34
- NEK6: biochemical pActivity 6.22
- STK35: biochemical pActivity 8.09
- SNRK: biochemical pActivity 5.82
- RIPK1: biochemical pActivity 5.92
- MAP4K2: biochemical pActivity 5.77
- SLK: biochemical pActivity 6.34
- MYLK: biochemical pActivity 6.44
- PRKAA1: biochemical pActivity 7.0
- PTK2 (protein tyrosine kinase 2): biochemical pActivity 5.92
- CDK14: biochemical pActivity 5.96
- MYLK2: biochemical pActivity 6.72
- PKN1 (protein kinase N1): biochemical pActivity 5.72
- TNIK: biochemical pActivity 7.05
- CAMK2A: biochemical pActivity 6.46
- MARK3: biochemical pActivity 5.96
- MAP3K2: biochemical pActivity 7.14
- MYLK4: biochemical pActivity 7.5
- RIOK2: biochemical pActivity 6.85
- PDPK1: biochemical pActivity 5.58
- ERN1: biochemical pActivity 5.72
- CSF1R: biochemical pActivity 8.44
- BMPR2: biochemical pActivity 6.7
- MAP3K3 (mitogen-activated protein kinase kinase kinase 3): biochemical pActivity 6.52
- NTRK2: biochemical pActivity 6.0
- FLT4: biochemical pActivity 7.3
- TLK1: biochemical pActivity 6.2
- LTK: biochemical pActivity 5.38
- WEE1: biochemical pActivity 5.52
- MAP3K15: biochemical pActivity 5.92
- PIP4K2B: biochemical pActivity 6.58
- PRKAA2: biochemical pActivity 6.54
- AXL: biochemical pActivity 7.08
- INSRR: biochemical pActivity 5.7
- EIF2AK2: biochemical pActivity 5.89
- NTRK3: biochemical pActivity 6.66
- GRK4: biochemical pActivity 6.43
- AURKB: biochemical pActivity 6.47
- MAP4K3: biochemical pActivity 6.68
- RPS6KA1: biochemical pActivity 5.24
- RPS6KA6 (ribosomal protein S6 kinase A6): biochemical pActivity 5.51
- TNK1: biochemical pActivity 5.82
- NIM1K: biochemical pActivity 5.96
- TAOK3: biochemical pActivity 6.51
- MATK: biochemical pActivity 5.21
- ABL1 (ABL proto-oncogene 1, non-receptor tyrosine kinase): biochemical pActivity 6.05
- EPHB6: biochemical pActivity 5.92
- TLK2: biochemical pActivity 6.57
- PLK4: biochemical pActivity 6.75
- EPHA3: biochemical pActivity 5.64
- EIF2AK4: biochemical pActivity 6.33
- STK17A: biochemical pActivity 7.62
- DDR2: biochemical pActivity 5.0
- ULK2: biochemical pActivity 7.19
- HIPK1: biochemical pActivity 6.01
- HIPK3: biochemical pActivity 7.08
- SBK3: biochemical pActivity 5.3
- STK4: biochemical pActivity 6.89
- CDK16: biochemical pActivity 6.03
- PHKG1: biochemical pActivity 7.08
- MARK2: biochemical pActivity 6.36
- MAP2K3: biochemical pActivity 5.66
- RPS6KA4: biochemical pActivity 6.57
- SRPK1: biochemical pActivity 5.4
- IKBKE: biochemical pActivity 6.32

Compound: SU-014813
